pronephros development
Homo sapiens, Harmonizome dataset GO Biological Process Annotations 2023

The process whose specific outcome is the progression of the pronephros over time, from its formation to the mature structure. In mammals, the pronephros is the first of the three embryonic kidneys to be established and exists only transiently. In lower vertebrates such as fish and amphibia, the pronephros is the fully functional embryonic kidney and is indispensable for larval life. (Gene Ontology, GO_0048793)

Link: http://amigo.geneontology.org/amigo/term/GO_0048793
Set type: biological process
Association: gene-biological process associations from curated gene annotations
Measurement: association by literature curation

Genes (6):
- HNF1B (HNF1 homeobox B)
- PAX2 (paired box 2)
- CEP290 (centrosomal protein 290)
- OXSR1 (oxidative stress responsive kinase 1)
- SEC61A1 (SEC61 translocon subunit alpha 1)
- PAX8 (paired box 8)
